EP300
Homo sapiens, Harmonizome dataset Hub Proteins Protein-Protein Interactions

E1A binding protein p300. This gene encodes the adenovirus E1A-associated cellular p300 transcriptional co-activator protein. It functions as histone acetyltransferase that regulates transcription via chromatin remodeling and is important in the processes of cell proliferation and differentiation. It mediates cAMP-gene regulation by binding specifically to phosphorylated CREB protein. This gene has also been identified as a co-activator of HIF1A (hypoxia-inducible factor 1 alpha), and thus plays a role in the stimulation of hypoxia-induced genes such as VEGF. Defects in this gene are a cause of Rubinstein-Taybi syndrome and may also play a role in epithelial cancer. [provided by RefSeq, Jul 2008] (NCBI Entrez Gene Database, 2033)

Link: http://www.ncbi.nlm.nih.gov/gene/2033
Set type: hub protein
Association: protein-hub protein associations from aggregated protein-protein interaction data
Measurement: association by data aggregation

Genes (340):
ABL1, ACTA2, AHR, AKT1, ALX1, ANAPC2, ANAPC5, ANAPC7, APEX1, AR, ARNT, ASCL1, ATF4, ATF4P3, ATG7, ATM, ATR, ATXN3, ATXN7, BAG6, BCL3, BCL6, BMAL1, BRCA1, BTRC,
CALCOCO1, CAMK1, CAMK1D, CAMK1G, CAMK4, CARM1, CCND1, CDC16, CDC20, CDH1, CDK2, CDKN1A, CDT1, CDX2, CEBPA, CEBPB, CEBPD, CHD4, CHUK, CITED1, CITED2, CITED4, CLOCK, CNTN2, COPS6,
CREB1, CREB3, CREB3L1, CREB3L2, CREB3L3, CREB3L4, CREB5, CREBBP, CRX, CTBP1, CTBP2, CTF1, CTNNB1, CTTN, DBP, DDX17, DDX24, DDX5, DEK, DTX1, E2F5, EGR1, EID1, EID2, ELF3,
ELK1, ELSPBP1, EMB, EP300, EPAS1, ESR1, ESR2, ETS1, ETS2, ETV1, ETV4, FBXW2, FBXW8, FEN1, FHL2, FOSL1, FOXA2, FOXO3, GABPA, GATA1, GATA2, GATA4, GATA5, GATA6, GPBP1,
GPS2, GRB2, GRIP1, GTF2B, GTF3C1, GTF3C2, GTF3C3, GTF3C5, H1-3, H2AC20, H2AC21, H2AC4, H2BC21, H2BC3, H3-4, H3C1, H4C1, H4C16, HAND2, HDAC1, HDAC3, HDAC6, HERC1, HIF1A, HIPK2,
HMGN1, HMGN2, HNF1A, HNRNPU, HOXA10, HOXB1, HOXB2, HOXB3, HOXB4, HOXB6, HOXB7, HOXB9, HOXD4, HSP90AA2P, IFNAR1, IFNAR2, IL17A, IL17F, ING1, ING2, ING4, ING5, IRF1, IRF2, IRF3,
IRF7, JDP2, JMY, JUN, JUNB, JUND, KAT2A, KAT2B, KAT5, KAT6A, KDM1A, KLF13, KLF2, KLF4, KLF5, KPNA2, LEF1, MAF, MAML1, MAP2K1, MAP3K5, MAPK1, MAX, MDC1, MDM2,
MDM4, MEF2A, MEF2C, MEF2D, MGMT, MITF, MN1, MPG, MRE11, MSH6, MTA1, MTF1, MYB, MYBL2, MYC, MYOD1, N4BP2, NAP1L1, NAP1L4, NBN, NCOA1, NCOA2, NCOA3, NCOA6, NCOR1,
NCOR2, NEDD1, NEIL2, NEUROD1, NEUROG1, NFATC1, NFATC2, NFKB1, NFKB2, NFYB, NOTCH1, NPAS2, NPM1, NR2F2, NR3C1, NR4A1, NUP98, NUPR1, OLIG2, PAK2, PARP1, PAX5, PAX6, PAX8, PCNA,
PDHX, PELP1, PGR, PIAS3, PLAGL1, PML, POLR2A, POU3F2, PPARA, PPARD, PPARG, PPARGC1A, PPP2R5C, PRDM2, PRKAA1, PRKACA, PRKCA, PRKCD, PRKN, PRMT1, PROX1, PTMA, PTMS, RAD23A, RAD50,
RAN, RARA, RB1, RBM14, RECQL4, REL, RELA, RFC1, RORA, RPS6KA5, RUNX1, RUNX2, RUNX3, SATB1, SENP3, SET, SIRT1, SIRT2, SMAD1, SMAD2, SMAD3, SMAD4, SMAD5, SMAD7, SNIP1,
SNW1, SOX9, SP1, SP3, SRC, SRCAP, SREBF1, SREBF2, SRY, SS18, SS18L1, STAT1, STAT2, STAT3, STAT4, STAT5A, STAT5B, STAT6, STRAP, SUB1, SUV39H1, TACC2, TADA3, TAF1B, TAL1,
TAT, TBX21, TCF12, TCF3, TCF4, TCF7, TCF7L1, TCF7L2, TCL1A, TDG, TFAP2A, TGFB1I1, TGS1, THRA, TP53, TP53BP1, TP63, TP73, TRAF4, TRERF1, TRIP4, TSG101, TWIST1, UBE2I, USF1,
USF2, VDR, VHL, XBP1, XPA, XRCC6, YAP1, YY1, ZBTB16, ZBTB17, ZEB1, ZFPM2, ZNF148, ZNF76, ZRANB2
